46,XY sex reversal 7
Drosophila melanogaster, Alliance of Genome Resources disease annotations

A 46 XY sex reversal characterized by an XY karyotype, phenotypically female genitalia and failure to develop secondary sexual characteristics at puberty including menstruation that has material basis in homozygous or compound heterozygous mutation in DHH on chromosome 12q13.12.

Identifier: DOID:0111774
Synonyms: DHH-related 46,XY gonadal dysgenesis, complete; DHH-related 46,XY gonadal dysgenesis, complete or partial; DHH-related 46,XY sex reversal, partial or complete; GDXYM; SRXY7; XY gonadal dysgenesis, male limited
Parent terms: is a autosomal recessive disease; is a 46,XY complete gonadal dysgenesis
Evidence codes: IEA electronic annotation

Associated genes (1):
- hh (hedgehog): implicated via orthology, IEA based on DHH (Hsa)
